FBL (Homo sapiens): relations recorded in curated interaction databases (part 1 of 2)

FBL interacts with AATF (IntAct/BioGRID) [PMID 29568061, 31363146, 34079125]; ABCE1 (BioGRID) [PMID 25659154]; ABT1 (IntAct/BioGRID) [PMID 29568061]; ACE2 (BioGRID) [PMID 36057605]; AGO2 (IntAct/BioGRID) [PMID 17932509]; AHDC1 (IntAct/BioGRID) [PMID 26186194, 28514442]; AHSG (IntAct/BioGRID) [PMID 29568061]; ALG13 (IntAct/BioGRID) [PMID 29568061]; ANKRD17 (BioGRID) [PMID 34079125]; ANLN (BioGRID) [PMID 31586073]; ANXA5 (BioGRID) [PMID 35271311]; ARAF (BioGRID) [PMID 29777862]; ARF4 (IntAct/BioGRID) [PMID 29568061]; ARFGEF1 (IntAct/DIP/BioGRID) [PMID 18292223]; ARHGEF40 (BioGRID) [PMID 33961781]; ARMCX3 (IntAct/BioGRID) [PMID 26186194, 28514442]; ARRB2 (IntAct/BioGRID) [PMID 17353931, 17620599]; ATP1A1 (BioGRID) [PMID 35681168]; ATP6V0A2 (BioGRID) [PMID 35271311]; AURKB (BioGRID) [PMID 31586073]; B2M (IntAct) [PMID 28169297]; BAK1 (IntAct/BioGRID) [PMID 17353931]; BANF1 (BioGRID) [PMID 22939629]; BAZ1B (IntAct/BioGRID) [PMID 29568061]; BAZ2A (IntAct/BioGRID) [PMID 16514417, 34079125].
FBL interacts with BCORL1 (IntAct/BioGRID) [PMID 26186194, 28514442]; BIRC3 (BioGRID) [PMID 30948266]; BMI1 (IntAct/BioGRID) [PMID 24457600, 34316702]; BMP4 (BioGRID) [PMID 27684187]; BMS1 (IntAct/BioGRID) [PMID 29568061, 34079125]; BOP1 (BioGRID) [PMID 22939629, 34079125]; BRCA1 (BioGRID) [PMID 26831064]; BRD1 (BioGRID) [PMID 31753913]; BRD4 (BioGRID) [PMID 30554943, 31239290]; BRD8 (BioGRID) [PMID 31753913]; BRIX1 (BioGRID) [PMID 26344197]; BRPF3 (BioGRID) [PMID 31753913]; BTF3 (BioGRID) [PMID 33644029]; BTRC (BioGRID) [PMID 36199071]; BYSL (IntAct/BioGRID) [PMID 26344197, 29568061, 34079125]; C11orf98 (IntAct/BioGRID) [PMID 29568061]; C1QBP (IntAct/BioGRID/HPRD) [PMID 14583623, 26186194, 28514442, 28565870, 29568061, 32877691 and 1 more]; C7orf50 (IntAct/BioGRID) [PMID 29568061]; CACTIN (BioGRID) [PMID 35271311]; CAMK2A (IntAct/BioGRID) [PMID 31980649]; CAPRIN1 (BioGRID) [PMID 34079125]; CBX8 (IntAct/BioGRID) [PMID 21282530]; CCDC124 (IntAct/BioGRID) [PMID 29568061]; CCDC146 (IntAct/BioGRID) [PMID 30021884]; CCDC8 (BioGRID) [PMID 24711643, 33961781].
FBL interacts with CCDC86 (IntAct/BioGRID) [PMID 26186194, 29568061]; CCNF (BioGRID) [PMID 33729478, 36114006]; CD40 (IntAct/BioGRID) [PMID 17353931]; CDC23 (IntAct/BioGRID) [PMID 26496610]; CDC37 (HPRD) [PMID 14743216]; CDC42 (BioGRID) [PMID 31871319]; CDK1 (IntAct/BioGRID) [PMID 29128334]; CDK2 (IntAct/BioGRID) [PMID 17353931]; CDKN2A (IntAct/BioGRID) [PMID 29568061]; CEBPZ (IntAct/BioGRID) [PMID 29568061, 34079125]; CENPA (BioGRID) [PMID 15009096]; CEP250 (BioGRID) [PMID 23443559]; CEP63 (IntAct) [PMID 35709258]; CFLAR (IntAct) [PMID 17353931]; CFTR (IntAct) [PMID 29924966, 31324722, 36012204]; CHCHD2 (BioGRID) [PMID 33961781]; CHD1 (BioGRID) [PMID 34079125]; CHD3 (BioGRID) [PMID 28977666]; CHD4 (BioGRID) [PMID 28977666, 32744500]; CHMP4B (BioGRID) [PMID 31586073]; CHMP4C (BioGRID) [PMID 31586073]; CHST8 (IntAct/BioGRID) [PMID 26186194, 28514442, 33961781]; CHUK (HPRD) [PMID 14743216]; CIAO1 (IntAct) [PMID 17353931]; CIC (BioGRID) [PMID 29844126].
FBL interacts with CIT (BioGRID) [PMID 31586073]; CKAP2 (BioGRID) [PMID 34079125]; CLPX (IntAct/BioGRID) [PMID 29568061]; COIL (IntAct/BioGRID) [PMID 29568061, 34079125]; COP1 (BioGRID) [PMID 37689310]; COPRS (IntAct/BioGRID) [PMID 26186194, 28514442, 33961781]; COPS5 (IntAct/BioGRID) [PMID 12082530, 21145461]; COX15 (IntAct/BioGRID) [PMID 29128334]; CSDE1 (IntAct/BioGRID) [PMID 29568061, 34079125]; CSTPP1 (BioGRID) [PMID 34079125]; CTBP1 (IntAct) [PMID 31041561]; CTCF (IntAct/BioGRID) [PMID 26186194, 29568061, 30459231]; CTIF (BioGRID) [PMID 34079125]; CUL3 (IntAct/BioGRID) [PMID 21145461, 35563538]; CUL4B (BioGRID) [PMID 28225217]; CUL7 (BioGRID) [PMID 24711643]; DCAF12 (BioGRID) [PMID 37689310]; DCAF13 (BioGRID) [PMID 26344197, 29499938, 30283081, 34079125]; DDA1 (BioGRID) [PMID 37689310]; DDRGK1 (BioGRID) [PMID 32807901]; DDX10 (IntAct/BioGRID) [PMID 29568061, 34079125]; DDX17 (HPRD) [PMID 10837141, 15848144]; DDX18 (IntAct/BioGRID) [PMID 26344197, 29568061, 34079125]; DDX20 (BioGRID) [PMID 11509230]; DDX21 (IntAct/DIP/BioGRID) [PMID 25470060, 29568061].
FBL interacts with DDX23 (HPRD) [PMID 15848144]; DDX24 (IntAct/BioGRID) [PMID 26344197, 29568061, 35864588]; DDX27 (IntAct/BioGRID) [PMID 26344197, 29568061, 34079125]; DDX31 (IntAct/BioGRID) [PMID 29568061, 34079125]; DDX41 (IntAct) [PMID 25920683]; DDX47 (IntAct/BioGRID) [PMID 29568061]; DDX5 (IntAct/BioGRID/HPRD) [PMID 10837141, 15848144]; DDX50 (IntAct/BioGRID) [PMID 29568061, 34079125]; DDX52 (IntAct/BioGRID) [PMID 29568061]; DDX54 (IntAct/BioGRID) [PMID 29568061]; DDX55 (BioGRID) [PMID 34079125]; DDX56 (IntAct/BioGRID) [PMID 17353931, 26344197, 29568061]; DHX15 (BioGRID) [PMID 22939629, 26344197]; DHX29 (BioGRID) [PMID 34079125]; DHX30 (IntAct/BioGRID) [PMID 29568061]; DHX37 (IntAct/BioGRID) [PMID 29568061]; DHX57 (BioGRID) [PMID 34079125]; DHX9 (HPRD) [PMID 15848144]; DIMT1 (IntAct/BioGRID) [PMID 29568061]; DKC1 (IntAct/DIP/BioGRID) [PMID 19095616, 25470060, 26344197, 29568061, 34079125]; DLD (IntAct/BioGRID) [PMID 29128334]; DLST (IntAct/BioGRID) [PMID 29128334]; DNTTIP2 (IntAct/BioGRID) [PMID 29568061, 34079125]; DOT1L (BioGRID) [PMID 35850772]; EBNA1BP2 (IntAct/BioGRID) [PMID 22939629, 26344197, 29568061, 34079125].
FBL interacts with ECT2 (BioGRID) [PMID 31586073]; EDF1 (BioGRID) [PMID 34079125]; EED (BioGRID) [PMID 24457600]; EEF1A1 (BioGRID) [PMID 22939629]; EFL1 (BioGRID) [PMID 34079125]; EFTUD2 (BioGRID/HPRD) [PMID 15848144, 28515276]; EGFR (BioGRID) [PMID 24797263]; EIF2S2 (BioGRID) [PMID 26344197]; EIF4A3 (BioGRID) [PMID 23084401]; EIF4ENIF1 (BioGRID) [PMID 34079125]; EIF4G1 (BioGRID) [PMID 26344197]; EIF5B (BioGRID) [PMID 34079125]; EIF6 (BioGRID) [PMID 22939629, 26344197]; ELAVL1 (HPRD) [PMID 15848144]; ELOA (IntAct/BioGRID) [PMID 29568061, 34079125]; ELOB (IntAct/BioGRID) [PMID 29568061]; ENO1 (BioGRID) [PMID 22658674]; ERG (BioGRID) [PMID 24591637]; ESF1 (IntAct/BioGRID) [PMID 29568061, 34079125]; EXOSC10 (IntAct/BioGRID) [PMID 29568061]; EXOSC3 (BioGRID) [PMID 26344197]; EZH2 (BioGRID) [PMID 24457600, 36517590]; FAM120A (IntAct/BioGRID) [PMID 29568061, 34079125]; FAM120C (BioGRID) [PMID 34079125]; FAM32A (BioGRID) [PMID 34079125].
FBL interacts with FANCD2 (BioGRID) [PMID 31180492]; FBXO7 (BioGRID) [PMID 27503909]; FBXW7 (BioGRID) [PMID 33658012]; FGF11 (BioGRID) [PMID 28027390]; FKBP3 (BioGRID) [PMID 34079125]; FMR1 (BioGRID) [PMID 34079125]; FN1 (BioGRID) [PMID 19738201]; FOXC1 (BioGRID) [PMID 34551306]; FSCN1 (BioGRID) [PMID 31298480]; FTSJ1 (HPRD) [PMID 10648622]; FTSJ3 (IntAct/BioGRID) [PMID 22939629, 26344197, 29568061, 34079125]; FUBP3 (IntAct/BioGRID) [PMID 29568061, 34079125]; FXR2 (BioGRID) [PMID 34079125]; FYN (IntAct/BioGRID) [PMID 31980649]; FZR1 (BioGRID) [PMID 33306668]; G3BP1 (BioGRID) [PMID 26777405]; GABARAP (IntAct) [PMID 20562859]; GAR1 (IntAct/BioGRID/HPRD) [PMID 11509230, 29568061, 34079125]; GEMIN2 (BioGRID) [PMID 11509230]; GEMIN4 (BioGRID) [PMID 11509230]; GLYR1 (BioGRID) [PMID 26344197]; GNB2 (BioGRID) [PMID 37689310]; GNL2 (IntAct/BioGRID) [PMID 29568061, 34079125]; GNL3 (IntAct/BioGRID) [PMID 22939629, 29568061]; GPATCH4 (IntAct/BioGRID) [PMID 26186194, 29568061, 34079125].
FBL interacts with GTF2A1L (HPRD) [PMID 10648622]; GTF2B (BioGRID) [PMID 26344197]; GTF3C1 (IntAct/BioGRID) [PMID 26186194, 28514442, 29568061, 33961781]; GTF3C2 (IntAct/BioGRID) [PMID 26186194, 28514442, 29568061, 33961781]; GTF3C3 (IntAct/BioGRID) [PMID 26186194, 28514442, 29568061, 33961781]; GTF3C5 (IntAct/BioGRID) [PMID 26186194, 28514442, 29568061, 33961781]; GTPBP4 (IntAct/BioGRID) [PMID 26344197, 29568061]; GXYLT2 (IntAct/BioGRID) [PMID 26186194, 28514442]; H1-10 (HPRD) [PMID 15848144]; H1-2 (HPRD) [PMID 15848144]; H2AC20 (BioGRID) [PMID 30540930]; H2AC4 (BioGRID) [PMID 27248496]; H2AC8 (BioGRID) [PMID 27248496]; H2BC3 (BioGRID) [PMID 27248496]; H3-3A (BioGRID) [PMID 17403666]; H3-3B (BioGRID) [PMID 17403666]; H4C1 (BioGRID) [PMID 27248496, 30804502]; H4C11 (BioGRID) [PMID 27248496, 30804502]; H4C12 (BioGRID) [PMID 27248496, 30804502]; H4C13 (BioGRID) [PMID 27248496, 30804502]; H4C14 (BioGRID) [PMID 27248496, 30804502]; H4C15 (BioGRID) [PMID 27248496, 30804502]; H4C16 (BioGRID) [PMID 27248496, 30804502]; H4C2 (BioGRID) [PMID 27248496, 30804502]; H4C3 (BioGRID) [PMID 27248496, 30804502].
FBL interacts with H4C4 (BioGRID) [PMID 27248496, 30804502]; H4C5 (BioGRID) [PMID 27248496, 30804502]; H4C6 (BioGRID) [PMID 27248496, 30804502]; H4C8 (BioGRID) [PMID 27248496, 30804502]; H4C9 (BioGRID) [PMID 27248496, 30804502]; HASPIN (BioGRID) [PMID 26186194, 33961781]; HDGF (IntAct/BioGRID) [PMID 21907836]; HDLBP (BioGRID) [PMID 36244648]; HEATR1 (IntAct/BioGRID) [PMID 29568061, 34079125]; HELLS (IntAct/BioGRID) [PMID 29568061]; HEMGN (IntAct/BioGRID) [PMID 22712502, 24740910]; HEY1 (BioGRID) [PMID 27129302]; HNRNPA1 (HPRD) [PMID 15848144]; HNRNPA2B1 (HPRD) [PMID 15848144]; HNRNPA3 (HPRD) [PMID 15848144]; HNRNPC (HPRD) [PMID 15848144]; HNRNPK (HPRD) [PMID 15848144]; HNRNPL (HPRD) [PMID 15848144]; HNRNPR (BioGRID/HPRD) [PMID 15848144, 26344197, 34079125]; HNRNPU (IntAct/BioGRID/HPRD) [PMID 15848144, 26496610]; HSF1 (BioGRID) [PMID 36339263]; HSP90AA1 (HPRD) [PMID 14743216]; HSP90AB1 (HPRD) [PMID 14743216]; HSPA1A (BioGRID) [PMID 32687490]; HSPA1B (BioGRID) [PMID 32687490].
FBL interacts with HSPA7 (BioGRID) [PMID 32687490]; HTRA4 (IntAct/BioGRID) [PMID 31470122]; IFI44L (HPRD) [PMID 15848144]; IGF2BP2 (IntAct/BioGRID) [PMID 29568061, 34079125]; IGF2BP3 (IntAct/BioGRID) [PMID 29568061]; IKBKB (HPRD) [PMID 14743216]; IKBKG (HPRD) [PMID 14743216]; IKZF1 (BioGRID) [PMID 35583604]; IKZF3 (BioGRID) [PMID 35583604]; ILK (IntAct) [PMID 17353931]; IMP4 (IntAct/BioGRID) [PMID 29568061]; IPO5 (BioGRID) [PMID 26344197]; IPO7 (IntAct/BioGRID) [PMID 29568061, 34079125]; IPO8 (BioGRID) [PMID 34079125]; IPO9 (BioGRID) [PMID 34079125]; ITFG1 (BioGRID) [PMID 25437307]; ITGA4 (BioGRID) [PMID 22623428]; JUN (IntAct) [PMID 25609649]; KIF14 (BioGRID) [PMID 31586073]; KIF20A (BioGRID) [PMID 31586073]; KIF23 (BioGRID) [PMID 31586073]; KLF6 (BioGRID) [PMID 17636026]; KNOP1 (IntAct/BioGRID) [PMID 26186194, 29568061, 34079125]; KPNA1 (IntAct/BioGRID) [PMID 26344197, 29568061]; KPNA5 (BioGRID) [PMID 26344197].
FBL interacts with KPNA6 (BioGRID) [PMID 26344197]; KRI1 (IntAct/BioGRID) [PMID 29568061, 34079125]; KRR1 (IntAct/BioGRID) [PMID 29568061, 34079125]; KTN1 (BioGRID) [PMID 34079125]; L1TD1 (IntAct) [PMID 25702638]; L3MBTL1 (IntAct/BioGRID) [PMID 27705803]; LARP1 (IntAct/BioGRID) [PMID 29568061, 34079125]; LARP1B (IntAct/BioGRID) [PMID 29568061, 34079125]; LARP4 (BioGRID) [PMID 34079125]; LARP4B (BioGRID) [PMID 34079125]; LARP7 (IntAct/BioGRID) [PMID 18281698, 26186194, 29845934, 33961781, 34079125]; LAS1L (IntAct/BioGRID) [PMID 29568061, 34079125]; LATS1 (BioGRID) [PMID 35941108]; LBR (IntAct/BioGRID) [PMID 29568061]; LENG8 (BioGRID) [PMID 34079125]; LGALS9 (BioGRID) [PMID 31995728]; LIN28A (IntAct/BioGRID) [PMID 24778252, 34816099]; LIN28B (BioGRID) [PMID 24778252]; LMNA (IntAct/BioGRID) [PMID 25948554, 29568061]; LRRC41 (BioGRID) [PMID 26186194]; LRRK2 (IntAct) [PMID 31046837]; LSG1 (BioGRID) [PMID 34079125]; LSM14A (BioGRID) [PMID 34079125]; LSM14B (BioGRID) [PMID 34079125]; LTV1 (IntAct/BioGRID) [PMID 29568061, 34079125].
FBL interacts with LYAR (IntAct/BioGRID) [PMID 17353931, 29568061, 34079125]; MAGED2 (IntAct/BioGRID) [PMID 29568061]; MAGOH (BioGRID) [PMID 23084401]; MAK16 (BioGRID) [PMID 34079125]; MAP2K1 (IntAct/BioGRID) [PMID 31980649]; MAP3K14 (IntAct/DIP/HPRD) [PMID 14743216]; MAP4K2 (BioGRID) [PMID 32640226]; MAPT (IntAct) [PMID 35063084]; MATR3 (BioGRID) [PMID 29511296]; MAZ (IntAct/BioGRID) [PMID 29568061]; MCM2 (BioGRID) [PMID 25963833]; MCM5 (BioGRID) [PMID 25963833]; MCRS1 (BioGRID) [PMID 9654073]; MECP2 (BioGRID) [PMID 34079125]; MED19 (IntAct) [PMID 15175163]; MEN1 (BioGRID) [PMID 35850772]; MEPCE (BioGRID) [PMID 17643375]; METTL14 (BioGRID) [PMID 36597993]; MGMT (BioGRID) [PMID 16226712]; MKI67 (IntAct/BioGRID/HPRD) [PMID 15848144, 29568061]; MNDA (IntAct/BioGRID) [PMID 25665578]; MOV10 (IntAct/BioGRID) [PMID 22658674, 29568061]; MPHOSPH10 (IntAct/BioGRID) [PMID 26344197, 29568061, 34079125]; MRPL47 (IntAct/BioGRID) [PMID 29568061]; MRPS12 (IntAct/BioGRID) [PMID 29568061].
FBL interacts with MRPS17 (IntAct/BioGRID) [PMID 29568061]; MRPS18B (IntAct/BioGRID) [PMID 29568061]; MRPS22 (IntAct/BioGRID) [PMID 29568061]; MRPS23 (IntAct/BioGRID) [PMID 29568061]; MRPS26 (IntAct/BioGRID) [PMID 29568061]; MRPS27 (IntAct/BioGRID) [PMID 29568061]; MRPS31 (IntAct/BioGRID) [PMID 29568061]; MRPS34 (IntAct/BioGRID) [PMID 29568061]; MRPS5 (IntAct/BioGRID) [PMID 29568061]; MRPS6 (IntAct/BioGRID) [PMID 29568061]; MRPS7 (IntAct/BioGRID) [PMID 29568061]; MRTO4 (BioGRID) [PMID 22939629, 26344197]; MTA2 (IntAct/BioGRID) [PMID 31980649]; MTDH (BioGRID) [PMID 22199357, 34079125]; MTF1 (BioGRID) [PMID 28416769]; MTUS1 (BioGRID) [PMID 34079125]; MYBBP1A (IntAct/BioGRID) [PMID 29568061]; MYC (BIND/IntAct/BioGRID) [PMID 12808131, 17314511, 29467282, 35013218, 36424410]; MYCN (BioGRID) [PMID 35013218]; MYO1C (IntAct) [PMID 16514417]; NAA15 (BioGRID) [PMID 26344197]; NAF1 (BioGRID) [PMID 19095616]; NAP1L1 (IntAct/BioGRID) [PMID 29568061, 34079125]; NAP1L2 (IntAct/BioGRID) [PMID 26186194, 28514442, 33961781]; NAP1L3 (IntAct/BioGRID) [PMID 26186194, 28514442, 33961781].
FBL interacts with NAP1L4 (IntAct/BioGRID) [PMID 29568061, 34079125]; NAT10 (IntAct/BioGRID) [PMID 29568061, 34079125]; NCBP1 (IntAct/BioGRID) [PMID 29568061]; NCBP2 (IntAct) [PMID 32960270]; NCL (IntAct/DIP/BioGRID/HPRD) [PMID 15848144, 18292223, 34079125]; NDN (IntAct/BioGRID) [PMID 32529326]; NEIL1 (BioGRID) [PMID 33961781]; NEUROG3 (IntAct/BioGRID) [PMID 28514442, 33961781]; NFKB1 (IntAct) [PMID 25609649]; NHP2 (BioGRID) [PMID 26344197]; NIFK (IntAct/BioGRID) [PMID 22939629, 26344197, 29568061, 34079125]; NIP7 (IntAct/BioGRID) [PMID 29568061]; NKAPD1 (BioGRID) [PMID 34079125]; NKRF (IntAct/BioGRID) [PMID 29568061]; NMRAL1 (BioGRID) [PMID 31796584]; NMT1 (BioGRID) [PMID 34079125]; NOC2L (BioGRID) [PMID 26344197, 34079125]; NOC3L (BioGRID) [PMID 26344197, 34079125]; NOC4L (IntAct/BioGRID) [PMID 29568061]; NOL10 (IntAct/BioGRID) [PMID 29568061, 34079125]; NOL11 (IntAct/BioGRID) [PMID 22916032, 26186194, 33961781, 34079125]; NOL6 (IntAct/BioGRID) [PMID 26344197, 29568061, 34079125]; NOL7 (BioGRID) [PMID 34079125, 35271311]; NOL8 (IntAct/BioGRID) [PMID 26186194, 28514442, 29568061, 33961781, 34079125]; NOL9 (IntAct/BioGRID) [PMID 29568061].
FBL interacts with NOLC1 (IntAct/BioGRID/HPRD) [PMID 15848144, 22939629, 26186194, 26344197, 29568061, 34079125]; NOM1 (IntAct/BioGRID) [PMID 26186194, 28514442, 29568061, 33961781]; NONO (HPRD) [PMID 15848144]; NOP14 (IntAct/BioGRID) [PMID 29568061, 34079125]; NOP16 (IntAct/BioGRID) [PMID 29568061]; NOP2 (IntAct/BioGRID/HPRD) [PMID 9654073, 15848144, 26344197, 29568061, 34079125]; NOP53 (IntAct/BioGRID) [PMID 29568061, 34079125]; NOP56 (IntAct/BioGRID) [PMID 17636026, 22939629, 26186194, 26344197, 26496610, 28514442 and 4 more]; NOP58 (IntAct/DIP/BioGRID) [PMID 22939629, 25470060, 26186194, 26344197, 28514442, 29568061 and 4 more]; NPM1 (IntAct/BioGRID/HPRD) [PMID 9548374, 15848144, 26496610, 33961781, 34079125]; NR2C2 (BioGRID) [PMID 30463901]; NSUN2 (IntAct/BioGRID) [PMID 22939629, 26344197, 29568061]; NTRK1 (BioGRID) [PMID 25921289]; NUFIP2 (BioGRID) [PMID 34079125]; NUP188 (IntAct/BioGRID) [PMID 29568061]; NUP205 (IntAct/BioGRID) [PMID 29568061]; NUP62 (DIP) [PMID 18292223]; NUPR1 (BioGRID) [PMID 32780723]; NXF1 (BioGRID) [PMID 22658674]; OBSL1 (BioGRID) [PMID 24711643]; OLA1 (BioGRID) [PMID 34079125]; OTUD4 (IntAct/BioGRID) [PMID 29568061, 34079125]; PABPC4 (IntAct/BioGRID) [PMID 26344197, 29568061]; PACSIN3 (IntAct) [PMID 17353931]; PAFAH1B1 (BioGRID) [PMID 37689310].
FBL interacts with PAN2 (BioGRID) [PMID 23398456]; PARP1 (HPRD) [PMID 15848144]; PASK (IntAct/BioGRID) [PMID 17353931]; PCBP1 (BioGRID) [PMID 27684187]; PDCD11 (IntAct/BioGRID) [PMID 26186194, 29568061, 34079125]; PELP1 (IntAct) [PMID 21326211]; PES1 (IntAct/BioGRID) [PMID 26344197, 29568061]; PGD (BioGRID) [PMID 34079125]; PGK1 (BioGRID) [PMID 34079125]; PHAX (IntAct/BioGRID) [PMID 26186194, 28514442, 29568061, 33961781]; PHF1 (IntAct/BioGRID) [PMID 27705803]; PHF10 (IntAct/BioGRID) [PMID 28514442]; PHF6 (BioGRID) [PMID 22720776]; PHIP (BioGRID) [PMID 34079125]; PIAS1 (BioGRID/HPRD) [PMID 15848144, 34537242]; PIH1D1 (BioGRID) [PMID 17636026, 28515276]; PIN4 (BioGRID/HPRD) [PMID 11960984]; PINX1 (IntAct/BioGRID) [PMID 26186194, 28514442, 33961781, 34079125]; PLEKHA4 (BioGRID) [PMID 31091453]; PNO1 (BioGRID) [PMID 22939629, 26344197]; POC5 (IntAct) [PMID 35709258]; POLDIP2 (IntAct/BioGRID) [PMID 29568061]; POLR1A (IntAct/BioGRID) [PMID 29568061]; POLR1B (IntAct/BioGRID) [PMID 29568061]; POLR1C (IntAct/BioGRID) [PMID 29568061].
FBL interacts with POLR1E (IntAct/BioGRID) [PMID 29568061]; POP1 (BioGRID) [PMID 22939629]; PRC1 (BioGRID) [PMID 31586073]; PRKAB2 (IntAct) [PMID 24625528]; PRKCB (IntAct/BioGRID) [PMID 31980649]; PRKCI (IntAct/BioGRID) [PMID 31980649]; PRKCZ (IntAct/BioGRID) [PMID 31980649]; PRKDC (HPRD) [PMID 15848144]; PRKN (BioGRID) [PMID 32929329, 35256949]; PRMT1 (IntAct/BioGRID/HPRD) [PMID 14583623, 16157300, 17925405, 29568061]; PRMT3 (BioGRID) [PMID 16157300]; PRMT5 (IntAct/BioGRID/HPRD) [PMID 14583623, 28514442, 33961781]; PRMT6 (BioGRID) [PMID 16157300]; PRMT8 (BioGRID) [PMID 17925405]; PRPF3 (BioGRID) [PMID 22939629]; PRPF31 (BioGRID) [PMID 26344197]; PRPF8 (HPRD) [PMID 15848144]; PRRC2A (BioGRID) [PMID 34079125]; PRRC2B (BioGRID) [PMID 34079125]; PRRC2C (BioGRID) [PMID 26186194, 34079125]; PSMB6 (HPRD) [PMID 12388758]; PSMD7 (IntAct/BioGRID) [PMID 29568061]; PTCD3 (IntAct/BioGRID) [PMID 29568061]; PTCH1 (BioGRID) [PMID 26885983]; PTEN (BioGRID) [PMID 31685992].